Organism: Rattus norvegicus
Source: Gene Ontology annotations
Aspect: biological process
Evidence codes: IEA electronic annotation; ISO sequence orthology

Genes annotated directly (2):
- Abcg5 (ATP binding cassette subfamily G member 5): involved in, IEA; ISO
- Abcg8 (ATP binding cassette subfamily G member 8): involved in, IEA; ISO

GO term: negative regulation of intestinal phytosterol absorption
Any process that stops, prevents, or reduces the frequency, rate or extent of the directed movement of phytosterols into the blood by absorption from the small intestine.
Identifier: GO:0010949
Parent terms: is a negative regulation of intestinal lipid absorption
Regulates: negatively regulates intestinal phytosterol absorption
